# MHC class I peptide loading complex

Organism: Rattus norvegicus
Source: Gene Ontology annotations
Aspect: cellular component
Evidence codes: IBA biological aspect of ancestor; IDA direct assay; IEA electronic annotation; ISO sequence orthology

A large, multisubunit complex which consists of the MHC class I-beta 2 microglobulin dimer, the transporter associated with antigen presentation (TAP), tapasin (an MHC-encoded membrane protein), the chaperone calreticulin and the thiol oxidoreductase ERp57. Functions in the assembly of peptides with newly synthesized MHC class I molecules.

Genes annotated directly (7):
- Pdia3 (protein disulfide isomerase family A, member 3): part of, IDA PMID:17947644; ISO
- Tap1 (transporter 1, ATP binding cassette subfamily B member): part of, IDA PMID:17947644; IBA; ISO
- RT1-CE16 (RT1 class I, locus CE16): part of, ISO
- Tap2 (transporter 2, ATP binding cassette subfamily B member): part of, IDA PMID:10508608; IDA PMID:17947644; IBA; ISO
- B2m (beta-2 microglobulin): part of, ISO
- Tapbp (TAP binding protein): part of, IDA PMID:11294569; ISO
- Calr (calreticulin): part of, IEA; ISO

Identifier: GO:0042824
Synonyms: peptide-loading complex
Parent terms: is a membrane protein complex; is a endoplasmic reticulum protein-containing complex; part of endoplasmic reticulum membrane
Child terms with annotated genes: TAP complex (3); Tapasin-ERp57 complex (2)
